Organism: Homo sapiens
Source: Rat Genome Database disease ontology annotations (part 1 of 2)
Evidence codes: EXP inferred from experiment; IAGP association of genotype and phenotype; IDA direct assay; IEP expression pattern; ISO sequence orthology; ISS sequence or structural similarity; TAS traceable author statement

Genes annotated directly (891):
- SCAMP5 (secretory carrier membrane protein 5): EXP from CTD PMID:20071347
- LOC130068583: IAGP from ClinVar PMID:21681106
- SCN9A: IAGP from ClinVar PMID:16199547
- MKRN3: IAGP from ClinVar PMID:25741868
- KDM4C: IAGP PMID:20410850
- SPG11: IAGP from ClinVar PMID:18079167
- ATP1A2: IAGP from ClinVar PMID:25741868; IAGP from ClinVar PMID:28492532
- RNASEH2B: IAGP from ClinVar PMID:16845400
- BRWD3: IAGP from ClinVar; IAGP from ClinVar PMID:25741868
- AR: EXP from CTD PMID:19167832
- NINL (ninein like): IAGP from ClinVar PMID:21681106
- CAPRIN1: IAGP from ClinVar PMID:25741868
- KCTD3: IAGP from ClinVar PMID:25741868
- KMT2A: IAGP from ClinVar; IAGP from ClinVar PMID:25741868; IAGP from ClinVar PMID:28492532
- CNOT1: IAGP from ClinVar PMID:25741868
- PWARSN: IAGP from ClinVar PMID:25741868
- PON1: EXP from CTD PMID:16027737
- HTR2A: EXP from CTD PMID:17280648
- TET3: IAGP from ClinVar PMID:25741868
- ACVRL1 (activin A receptor like type 1): IAGP from ClinVar PMID:10767348
- BRWD1: IAGP from ClinVar PMID:22495309
- DLGAP2: EXP from CTD PMID:20531469; IAGP from ClinVar
- SNCB: IAGP from ClinVar PMID:15365127
- ARF3: IAGP from ClinVar PMID:25741868
- KMT2D (lysine methyltransferase 2D): IAGP from ClinVar PMID:20711175; IAGP from ClinVar PMID:25741868; IAGP from ClinVar PMID:28492532
- RAC1: IAGP from ClinVar PMID:25741868
- TNFRSF1B: EXP from CTD PMID:16139734
- NOTCH1: IAGP from ClinVar; IAGP from ClinVar PMID:28492532
- PTPN23: IAGP from ClinVar PMID:28492532
- LRRC56: IAGP from ClinVar PMID:28492532
- HERC1: IAGP from ClinVar; IAGP from ClinVar PMID:28492532
- POMC: EXP from CTD PMID:8570775
- LOC125467738: IAGP from ClinVar PMID:21681106
- RFX7: IAGP from ClinVar PMID:25741868
- RNASEH2A: IAGP from ClinVar PMID:21454563
- TRPS1: IAGP from ClinVar PMID:11112658
- SLC4A10: IAGP from ClinVar PMID:18414213
- ALG2: IAGP from ClinVar PMID:25741868
- CHAT: IAGP from ClinVar PMID:28492532
- HBB: IAGP from ClinVar PMID:11830454; IAGP from ClinVar PMID:15181845
- PSMD12 (proteasome 26S subunit, non-ATPase 12): IAGP from ClinVar PMID:25741868
- PCNT: IAGP from ClinVar PMID:28492532
- KCNQ2: IAGP from ClinVar PMID:25741868
- TAF4: IAGP from ClinVar PMID:10973244
- PCYT1B-AS1: IAGP from ClinVar PMID:21681106
- NRXN2: IAGP from ClinVar; IAGP from ClinVar PMID:21424692
- GRIN2A: EXP from CTD PMID:15830322; IAGP from ClinVar
- TPH2: EXP from CTD PMID:15768392; IAGP PMID:15768392
- EDNRB: IAGP from ClinVar PMID:25741868
- CLCN1: IAGP from ClinVar PMID:10737121; IAGP from ClinVar PMID:17932099
- ATN1 (atrophin 1): IAGP from ClinVar PMID:25741868
- ATP9A: IAGP from ClinVar PMID:25741868
- GABRR2: IAGP PMID:16080114
- GSTP1: EXP from CTD PMID:17404132
- LOC130068355: IAGP from ClinVar PMID:21681106
- ZMYM2: IAGP from ClinVar PMID:25741868
- NLGN1 (neuroligin 1): EXP from CTD PMID:19404257; IAGP from ClinVar; IAGP from ClinVar PMID:25741868 | susceptibility, IAGP from OMIM
- GCG: IAGP from ClinVar PMID:18414213
- MMP20: IAGP from ClinVar PMID:15744043
- HNMT: EXP from CTD PMID:33310825
- TUBB (tubulin beta class I): IAGP from ClinVar PMID:25741868
- PER1 (period circadian regulator 1): EXP from CTD PMID:17264841
- FRMPD4: IAGP from ClinVar; IAGP from ClinVar PMID:25741868
- TM4SF20: IAGP from ClinVar PMID:19557438; IAGP from ClinVar PMID:23810381
- LZTS1: IAGP from ClinVar PMID:28492532
- HTN1: EXP from CTD PMID:19367726
- ELN: IAGP from ClinVar PMID:28492532
- BCL2: EXP from CTD PMID:11814262
- CHAMP1: IAGP from ClinVar; IAGP from ClinVar PMID:23020937
- TGFBR2: IAGP from ClinVar PMID:17576681; IAGP from ClinVar PMID:18781618; IAGP from ClinVar PMID:21270064; 1 more
- XPO1: IAGP from ClinVar PMID:25741868
- OXTR: EXP from CTD PMID:15288368
- CHD8 (chromodomain helicase DNA binding protein 8): EXP from CTD PMID:25961944; IAGP from ClinVar; IAGP from ClinVar PMID:22495309; 3 more
- COL18A1: IAGP from ClinVar PMID:28492532
- SCN1A: IAGP from ClinVar PMID:11254445; IAGP from ClinVar PMID:12610651; IAGP from ClinVar PMID:18930999; 1 more
- DAB1: EXP from CTD PMID:15820235; IEP PMID:15820235
- ST8SIA2: EXP from CTD PMID:20663923
- SURF1: IAGP from ClinVar PMID:10443880
- MAP3K12: IAGP from ClinVar PMID:25741868
- ALG1 (ALG1 chitobiosyldiphosphodolichol beta-mannosyltransferase): IAGP from ClinVar PMID:25741868
- NRXN1: EXP from CTD PMID:17322880; IAGP from ClinVar; IAGP from ClinVar PMID:21288692; 1 more
- PAX6: EXP from CTD PMID:18322702; ISO PMID:21203536
- HTR1D: EXP from CTD PMID:19038234
- PPP2R1A: IAGP from ClinVar PMID:28492532
- MCC: EXP from CTD PMID:8071957
- B9D1: IAGP from ClinVar PMID:17576681
- HIVEP2: IAGP from ClinVar; IAGP from ClinVar PMID:12527760
- AP1G1: IAGP from ClinVar PMID:25741868
- SOX5: IAGP from ClinVar PMID:25741868
- UNC13A: IAGP from ClinVar; IAGP from ClinVar PMID:21681106
- ATP1A3 (ATPase Na+/K+ transporting subunit alpha 3): IAGP from ClinVar PMID:14499619; IAGP from ClinVar PMID:25741868
- MYH11: IAGP from ClinVar PMID:25741868
- COL1A2: IAGP from ClinVar PMID:11288717
- GRIP1: IAGP from ClinVar PMID:21383172
- MAST1: IAGP from ClinVar PMID:25741868
- COASY: IAGP from ClinVar PMID:25741868
- WDR45: IAGP from ClinVar; IAGP from ClinVar PMID:23176820; IAGP from ClinVar PMID:25741868; 1 more
- DLX2 (distal-less homeobox 2): EXP from CTD PMID:18728693
- STAT3: ISO PMID:19766327
- PPP1R3F: IAGP from ClinVar PMID:25741868
- JAG1: IAGP from ClinVar PMID:16575836
- LOC130068029: IAGP from ClinVar PMID:21681106
- ASXL3: IAGP from ClinVar; IAGP from ClinVar PMID:25741868
- MAOB: EXP from CTD PMID:19221690
- DSCAM: IAGP from ClinVar; IAGP from ClinVar PMID:25418537
- CHD4: EXP from CTD PMID:30559488
- NGLY1: IAGP from ClinVar PMID:28492532
- ADM: EXP from CTD PMID:12579522
- RIMS1: EXP from CTD PMID:25961944
- ITGB3: EXP from CTD PMID:16721604
- ITSN1: EXP from CTD PMID:35982159; IAGP from ClinVar; IAGP from ClinVar PMID:25741868
- SLC19A1: EXP from CTD PMID:16917939
- LOC130068061: IAGP from ClinVar PMID:21681106
- EIF2B5: IAGP from ClinVar PMID:12707859
- COL4A2: IAGP from ClinVar PMID:25741868
- CHUK: EXP from CTD PMID:20957522
- DIPK2A: EXP from CTD PMID:18621663
- SPTBN1 (spectrin beta, non-erythrocytic 1): IAGP from ClinVar PMID:25741868
- ATXN1: IAGP from ClinVar PMID:21681106
- HSPD1: IDA PMID:15138176
- TDO2: EXP from CTD PMID:14755447
- EMC1 (ER membrane protein complex subunit 1): IAGP from ClinVar PMID:25741868
- GABBR2: EXP from CTD PMID:19002745
- GATAD2B: IAGP from ClinVar; IAGP from ClinVar PMID:11756549; IAGP from ClinVar PMID:25741868; 1 more
- TCTN3: IAGP from ClinVar PMID:25741868
- NRP2: EXP from CTD PMID:17427189
- PLXNA2: IAGP from ClinVar PMID:25741868
- MARK2: EXP from CTD PMID:35982159
- KCNQ3: IAGP from ClinVar PMID:16883520; IAGP PMID:23596459
- DDX46: IAGP from ClinVar PMID:25741868
- H1-4: IAGP from ClinVar PMID:23945933
- MSL2: IAGP from ClinVar PMID:25741868
- SNORD116-10: IAGP from ClinVar PMID:25741868
- ACTL6B: IAGP from ClinVar PMID:25741868
- LOC129391263: IAGP from ClinVar PMID:21681106
- CNOT3: IAGP from ClinVar PMID:25741868
- HECW2: IAGP from ClinVar PMID:23545411; IAGP from ClinVar PMID:25741868
- RLIM: IAGP from ClinVar PMID:25735484
- SLC26A4 (solute carrier family 26 member 4): IAGP from ClinVar PMID:11317356
- CCNB3: IAGP from ClinVar PMID:21681106
- NSD2: IAGP from ClinVar; IAGP from ClinVar PMID:25741868
- SPTAN1: IAGP from ClinVar PMID:25741868; IAGP from ClinVar PMID:28492532
- CDKL5: IAGP from ClinVar; IAGP from ClinVar PMID:15492925; IAGP from ClinVar PMID:20479760; 1 more
- SCN3A: IAGP from ClinVar PMID:25741868; IAGP from ClinVar PMID:28492532
- IMMP2L: EXP from CTD PMID:19401682
- WDFY3: IAGP from ClinVar; IAGP from ClinVar PMID:25741868
- LAMB1: EXP from CTD PMID:15523497; IAGP from ClinVar; IAGP PMID:15523497
- IL1RN: EXP from CTD PMID:11803234
- TCF4: IAGP from ClinVar; IAGP from ClinVar PMID:25741868
- KDM5A: IAGP from ClinVar; IAGP from ClinVar PMID:25741868
- ZBTB20: IAGP from ClinVar; IAGP from ClinVar PMID:25741868
- LOC130068319: IAGP from ClinVar PMID:21681106
- QRICH1: IAGP from ClinVar; IAGP from ClinVar PMID:25741868
- IL10: EXP from CTD PMID:16360218
- YARS1: IAGP from ClinVar PMID:25741868
- SEZ6L (seizure related 6 homolog like): IAGP from ClinVar PMID:25741868
- DOHH: IAGP from ClinVar PMID:25741868
- ATP13A2: IAGP from ClinVar PMID:25741868
- METTL23: IAGP from ClinVar PMID:25741868
- ABAT: EXP from CTD PMID:15830322
- PIK3CD: IAGP from ClinVar PMID:28492532
- PMS2 (PMS1 homolog 2, mismatch repair system component): IAGP from ClinVar PMID:16199547
- DHFR (dihydrofolate reductase): EXP from CTD PMID:17597297
- MVK: IAGP from ClinVar PMID:16835861
- EEF1A2: IAGP from ClinVar PMID:17576681; IAGP from ClinVar PMID:25741868; IAGP from ClinVar PMID:28492532
- PECAM1: EXP from CTD PMID:17509538; IEP PMID:22717029
- APOOL: IAGP from ClinVar PMID:21681106
- SATB2: IAGP from ClinVar PMID:17377962; IAGP from ClinVar PMID:25741868
- CAT (catalase): EXP from CTD PMID:15205966
- CACNA1E: IAGP from ClinVar; IAGP from ClinVar PMID:22495309; IAGP from ClinVar PMID:25741868; 1 more
- GDI1: IAGP from ClinVar; IAGP from ClinVar PMID:25741868
- G6PD (glucose-6-phosphate dehydrogenase): IAGP from ClinVar PMID:11499668
- DISC1: EXP from CTD PMID:17579608; IAGP PMID:21569632 | susceptibility, IAGP PMID:18317464
- STXBP6: EXP from CTD PMID:20071347
- CHD3: IAGP from ClinVar; IAGP from ClinVar PMID:22495309; IAGP from ClinVar PMID:25741868
- FBN1: IAGP from ClinVar PMID:16571647; IAGP from ClinVar PMID:25741868
- NAV3: EXP from CTD PMID:35982159
- KMT2C: IAGP from ClinVar; IAGP from ClinVar PMID:22726846; IAGP from ClinVar PMID:25741868
- TMLHE: EXP from CTD; IAGP from ClinVar; IAGP from ClinVar PMID:23092983; 1 more | susceptibility, IAGP from OMIM
- RAB11FIP5: EXP from CTD PMID:18384058
- PLAUR: EXP from CTD PMID:19360663
- DIXDC1: EXP from CTD PMID:27752079
- GATA1: IAGP from ClinVar PMID:20301538
- NPRL3 (NPR3 like, GATOR1 complex subunit): IAGP from ClinVar; IAGP from ClinVar PMID:28492532
- TRIO: IAGP from ClinVar; IAGP from ClinVar PMID:25741868
- XDH: EXP from CTD PMID:15205966
- CPT1A: IAGP from ClinVar PMID:25741868
- KRTAP10-8: IAGP from ClinVar PMID:21681106
- KCNJ10: IAGP from ClinVar PMID:19289823; IAGP from ClinVar PMID:21458570
- SON: IAGP from ClinVar; IAGP from ClinVar PMID:25741868
- SH2B1: IAGP from ClinVar PMID:25741868
- ELF4: IAGP from ClinVar PMID:21681106
- KIF4A: IAGP from ClinVar PMID:24812067
- NAA10 (N-alpha-acetyltransferase 10, NatA catalytic subunit): IAGP from ClinVar PMID:25741868
- ARHGAP31: IAGP from ClinVar PMID:25741868
- TSC2: EXP from CTD PMID:14627686; IAGP from ClinVar PMID:10205261; IAGP from ClinVar PMID:18854862; 3 more
- CREBBP (CREB binding lysine acetyltransferase): IAGP from ClinVar; IAGP from ClinVar PMID:25741868; IAGP from ClinVar PMID:28492532
- KCNB1: IAGP from ClinVar PMID:25164438
- CSGALNACT1: IAGP from ClinVar PMID:28492532
- CSMD1: IAGP from ClinVar PMID:21681106
- COL7A1: IAGP from ClinVar PMID:10504458; IAGP from ClinVar PMID:11710955
- TF: EXP from CTD PMID:15363659
- ZMYND11: EXP from CTD PMID:25217958; IAGP from ClinVar PMID:25217958
- MYT1L: IAGP from ClinVar; IAGP from ClinVar PMID:25741868
- SYP: IAGP from ClinVar PMID:25741868
- RTTN: IAGP from ClinVar PMID:28492532
- MSL3: IAGP from ClinVar PMID:25741868
- SOX11: IAGP from ClinVar; IAGP from ClinVar PMID:25741868
- SNX27: IAGP from ClinVar PMID:28492532
- LINS1: IAGP from ClinVar; IAGP from ClinVar PMID:25741868; IAGP from ClinVar PMID:28492532
- LOC130056716: IAGP from ClinVar PMID:25741868
- HRAS: EXP from CTD PMID:8098541; IAGP PMID:8098541
- SLC22A5: IAGP from ClinVar PMID:12210323; IAGP from ClinVar PMID:23430869
- CEP290: IAGP from ClinVar PMID:25741868
- GAMT: IAGP from ClinVar; IAGP from ClinVar PMID:17576681
- CRIPTO3 (cripto, EGF-CFC family member 3): IAGP from ClinVar PMID:21681106
- TERT: IAGP from ClinVar PMID:28492532
- WFS1: IAGP from ClinVar PMID:12955714
- COX20: IAGP from ClinVar PMID:25741868
- TBL1XR1 (TBL1X/Y related 1): IAGP from ClinVar; IAGP from ClinVar PMID:28492532
- TBR1: EXP from CTD; IAGP from ClinVar PMID:25741868
- LASP1: EXP from CTD PMID:17376794
- SEMA5A (semaphorin 5A): EXP from CTD PMID:17028446; IAGP from ClinVar
- SHOX (SHOX homeobox): IAGP from ClinVar PMID:21681106
- GSTM1: EXP from CTD PMID:16472391; IAGP PMID:16472391; ISO PMID:20178820
- MIR106B: EXP from CTD PMID:20374639
- SCN7A: EXP from CTD PMID:18621663; IAGP from ClinVar
- DOCK7: IAGP from ClinVar PMID:17576681; IAGP from ClinVar PMID:25741868
- DEAF1: IAGP from ClinVar; IAGP from ClinVar PMID:25741868; IAGP from ClinVar PMID:28492532
- CECR2: IAGP from ClinVar PMID:25741868
- OXT: EXP from CTD PMID:15288368
- SHANK2: EXP from CTD PMID:20473310; IAGP from ClinVar; IAGP from ClinVar PMID:20473310; 1 more | susceptibility, IAGP from OMIM
- EIF4E: EXP from CTD; IAGP from ClinVar | susceptibility, IAGP from OMIM
- JAKMIP1: EXP from CTD PMID:17519220
- GATD3: IAGP from ClinVar PMID:21681106
- DPYD: EXP from CTD PMID:21114665; IAGP from ClinVar PMID:10071185; IAGP from ClinVar PMID:11156223
- COL2A1: IAGP from ClinVar PMID:17078022
- RPE65 (retinoid isomerohydrolase RPE65): IAGP from ClinVar PMID:32581362
- DHX30: IAGP from ClinVar; IAGP from ClinVar PMID:25741868; IAGP from ClinVar PMID:28327206
- IFNG: EXP from CTD PMID:16360218
- MBD1: ISO PMID:18385101
- RPS6KA3: IAGP from ClinVar PMID:25741868
- IL13: EXP from CTD PMID:16360218
- NDUFV1: IAGP from ClinVar PMID:25741868
- CLCN4: IAGP from ClinVar; IAGP from ClinVar PMID:25741868
- HTR1B: EXP from CTD PMID:19038234
- SCN11A: IAGP from ClinVar PMID:25741868
- CYFIP2: IAGP from ClinVar PMID:25741868
- CHD7: IAGP from ClinVar PMID:25741868; IAGP from ClinVar PMID:28492532
- TNF (tumor necrosis factor): treatment, IEP PMID:26418275
- SCAF1: EXP from CTD PMID:35982159
- PKD2: IAGP from ClinVar PMID:25741868
- DAO (D-amino acid oxidase): EXP from CTD PMID:17629951
- MT-TT: IAGP from ClinVar PMID:31965079
- IQSEC2: IAGP from ClinVar; IAGP from ClinVar PMID:25741868
- PRL: EXP from CTD PMID:18207134
- ASXL1: IAGP from ClinVar PMID:16412590
- PI4K2B: IAGP from ClinVar PMID:25741868
- MYO15A: IAGP from ClinVar PMID:17546645
- CDK5RAP2: IAGP from ClinVar PMID:27391121
- PRKCI: EXP from CTD PMID:20957522
- MET: EXP from CTD PMID:17053076; IAGP PMID:17053076
- IFIH1: IAGP from ClinVar PMID:18414213
- PSMD11: IAGP from ClinVar PMID:25741868
- STATH (statherin): EXP from CTD PMID:19367726
- MMACHC: IAGP from ClinVar PMID:16311595
- CSMD3: EXP from CTD PMID:18270536
- IGSF1: IAGP from ClinVar; IAGP from ClinVar PMID:25741868
- SND1: EXP from CTD PMID:20442744
- SLC6A4: EXP from CTD PMID:16721604; IAGP PMID:11920155
- CHRNB2: EXP from CTD PMID:15046869; IAGP from ClinVar PMID:28492532
- TANGO2: IAGP from ClinVar; IAGP from ClinVar PMID:25741868
- GNAO1: IAGP from ClinVar PMID:25741868
- MIR188: IAGP from ClinVar PMID:21681106
- KLHL15: IAGP from ClinVar PMID:21681106
- POC5: IAGP from ClinVar PMID:25642776
- JMJD1C: EXP from CTD PMID:17290275; IAGP from ClinVar; IAGP from ClinVar PMID:28492532
- ACADSB: EXP from CTD PMID:17883863; IAGP from ClinVar
- PRTG: IAGP from ClinVar PMID:25741868
- PKP2 (plakophilin 2): IAGP from ClinVar PMID:15489853
- HTR3C: EXP from CTD PMID:19035560
- TRPM3: IAGP from ClinVar PMID:25741868
- MED12: IAGP from ClinVar; IAGP from ClinVar PMID:17369503; IAGP from ClinVar PMID:25741868; 2 more
- CHD1: IAGP from ClinVar PMID:25741868
- GPR155: EXP from CTD PMID:17519220
- TCF20: IAGP from ClinVar; IAGP from ClinVar PMID:25741868
- ZSWIM6 (zinc finger SWIM-type containing 6): IAGP from ClinVar PMID:28492532
- HOXD11: EXP from CTD PMID:19540081
- CACNA1S: IAGP from ClinVar PMID:25741868
- CHD2: IAGP from ClinVar; IAGP from ClinVar PMID:23708187; IAGP from ClinVar PMID:25384982; 1 more
- PTPRT: IAGP from ClinVar; IAGP from ClinVar PMID:21681106
- GABRA1: EXP from CTD PMID:18821008; IAGP from ClinVar
- RHOBTB2: IAGP from ClinVar PMID:25741868
- SAMD9: IAGP from ClinVar PMID:28492532
- ROBO3: EXP from CTD PMID:18270976
- PITX1: EXP from CTD PMID:18053270
- SLC1A4: IAGP from ClinVar PMID:25741868
- ABCC6: IAGP from ClinVar PMID:11439001; IAGP from ClinVar PMID:11536079; IAGP from ClinVar PMID:16086317
- NAA15: IAGP from ClinVar; IAGP from ClinVar PMID:25741868; IAGP from ClinVar PMID:28492532
- SLC35A2: IAGP from ClinVar PMID:25741868; IAGP from ClinVar PMID:28492532
- ITPR1: IAGP from ClinVar PMID:25741868; IAGP from ClinVar PMID:27108797
- DNAJB6: IAGP from ClinVar PMID:28492532
- BMPR1B: IAGP from ClinVar PMID:28492532
- CAMK2B (calcium/calmodulin dependent protein kinase II beta): IAGP from ClinVar; IAGP from ClinVar PMID:25741868
- COL11A1 (collagen type XI alpha 1 chain): IAGP from ClinVar PMID:25741868
- NPAS2 (neuronal PAS domain protein 2): EXP from CTD PMID:17264841
- GABRB1: EXP from CTD PMID:16080114; IAGP PMID:16770606; IEP PMID:20066485
- MPO: IAGP from ClinVar PMID:15108282
- PRPF19 (pre-mRNA processing factor 19): IAGP from ClinVar PMID:25741868
- MRPL3: IAGP from ClinVar PMID:28492532
- MAP2K2: IAGP from ClinVar PMID:24033266
- LOC125467761: IAGP from ClinVar PMID:21681106
- SOX9: IAGP from ClinVar PMID:25741868
- TAOK1 (TAO kinase 1): IAGP from ClinVar; IAGP from ClinVar PMID:25741868
- AHI1: EXP from CTD PMID:18782849; IAGP from ClinVar PMID:28492532
- RORA: EXP from CTD PMID:20375269
- TANC2: IAGP from ClinVar; IAGP from ClinVar PMID:25741868
- CWC27: IAGP from ClinVar PMID:25741868
- SERPINA1 (serpin family A member 1): IAGP from ClinVar PMID:10194472
- TP63 (tumor protein p63): IAGP from ClinVar PMID:10535733
- WNT2: EXP from CTD PMID:11449391
- CIC: IAGP from ClinVar; IAGP from ClinVar PMID:25741868
- DIAPH1: IAGP from ClinVar PMID:25741868; IAGP from ClinVar PMID:28492532
- TNFRSF13B: IAGP from ClinVar PMID:16007086
- ADAR: IAGP from ClinVar PMID:28492532
- RYR3: IAGP from ClinVar; IAGP from ClinVar PMID:10664581; IAGP from ClinVar PMID:28492532
- AHCY: IAGP from ClinVar PMID:25741868
- NR3C2: IAGP from ClinVar PMID:21681106
- LRRC40: IAGP from ClinVar PMID:25741868
- FLNA: IAGP from ClinVar PMID:25741868; IAGP from ClinVar PMID:28492532
- AQP4: EXP from CTD PMID:18435417
- ATRN: IAGP from ClinVar PMID:25741868
- ANK3: IAGP from ClinVar; IAGP from ClinVar PMID:25741868
- ANK2: IAGP from ClinVar PMID:25741868; IAGP from ClinVar PMID:28492532; ISS from MouseDO
- STK39: EXP from CTD PMID:18348195
- LOC110120888: IAGP from ClinVar PMID:21681106
- ALPL: IAGP from ClinVar PMID:10679946
- MOCS1: IAGP from ClinVar PMID:25741868
- IL2: EXP from CTD PMID:16360218
- SCAPER: IAGP from ClinVar; IAGP from ClinVar PMID:25741868
- ASH1L: IAGP from ClinVar; IAGP from ClinVar PMID:25363760; IAGP from ClinVar PMID:25741868
- ATP2B2: IAGP from ClinVar; IAGP from ClinVar PMID:25741868
- NUS1: IAGP from ClinVar PMID:25741868
- EN2: EXP from CTD PMID:15024396; TAS PMID:15749247 | susceptibility, IAGP PMID:15024396
- GRN: IAGP from ClinVar PMID:16862116; IEP PMID:21892962
- SKI: IAGP from ClinVar PMID:28492532
- SHANK1: EXP from CTD PMID:18272690; IAGP from ClinVar; IAGP from ClinVar PMID:25741868; 1 more
- LOC121627957: IAGP from ClinVar PMID:21681106
- PKHD1: IAGP from ClinVar PMID:25741868
- RNF135: IAGP from ClinVar PMID:17632510
- ADSL (adenylosuccinate lyase): EXP from CTD PMID:15471876
- MECR: IAGP from ClinVar PMID:17576681; IAGP from ClinVar PMID:25741868
- PTGS2 (prostaglandin-endoperoxide synthase 2): EXP from CTD PMID:18579107
- KCNQ1: IAGP from ClinVar PMID:15466642; IAGP from ClinVar PMID:1584047
- MAGEA12: IAGP from ClinVar PMID:21681106
- SPRED1: IAGP from ClinVar PMID:19920235; IAGP from ClinVar PMID:28492532
- PTK2 (protein tyrosine kinase 2): IAGP from ClinVar PMID:25741868
- SCARB2: IAGP from ClinVar PMID:25741868
- SLC17A5 (solute carrier family 17 member 5): IAGP from ClinVar PMID:24767253
- MIR892B (microRNA 892b): IAGP from ClinVar PMID:21681106
- KIF1A: EXP from CTD PMID:30559488; IAGP from ClinVar; IAGP from ClinVar PMID:28492532
- TBC1D24 (TBC1 domain family member 24): IAGP from ClinVar PMID:24033266; IAGP from ClinVar PMID:25741868
- ARID1B: IAGP from ClinVar; IAGP from ClinVar PMID:10361086; IAGP from ClinVar PMID:22426309; 3 more
- FBN2: IAGP from ClinVar; IAGP from ClinVar PMID:28492532
- ADRB2: EXP from CTD PMID:17199132
- ITGA4: EXP from CTD PMID:18348195
- GGCX: IAGP from ClinVar; IAGP from ClinVar PMID:18800149
- MIF: EXP from CTD PMID:18676531
- SLC12A3: IAGP from ClinVar PMID:12112667
- ZMIZ1: IAGP from ClinVar PMID:25741868
- PLD5 (phospholipase D family member 5): EXP from CTD PMID:20663923
- CAMK2D: IAGP from ClinVar PMID:25741868
- KRAS: IAGP from ClinVar PMID:25741868
- VARS1: IAGP from ClinVar PMID:25741868
- KCNT1: IAGP from ClinVar PMID:25741868; IAGP from ClinVar PMID:28492532
- TMC1: IAGP from ClinVar PMID:24033266
- DOCK1: IAGP from ClinVar PMID:25741868
- MTR: susceptibility, IAGP PMID:19440165
- CDC42BPB: IAGP from ClinVar PMID:25741868
- TMIE (transmembrane inner ear): IAGP from ClinVar PMID:16389551
- VLDLR: EXP from CTD PMID:15820235; IEP PMID:15820235
- STX1A: EXP from CTD PMID:18593506; IAGP from ClinVar PMID:25741868
- ALKBH8: IAGP from ClinVar PMID:25741868
- IGF1R: IAGP from ClinVar PMID:25741868
- CTNNB1: IAGP from ClinVar; IAGP from ClinVar PMID:25741868
- IL6: EXP from CTD PMID:8964908 | treatment, IEP PMID:26418275
- KIF14: IAGP from ClinVar PMID:25741868
- MT-CYB: IAGP from ClinVar; IAGP from ClinVar PMID:10502593
- PCDH10 (protocadherin 10): EXP from CTD PMID:18621663
- ACTG1 (actin gamma 1): IAGP from ClinVar PMID:25741868
- ALDOA: IAGP from ClinVar PMID:21681106
- TCN2: EXP from CTD PMID:16917939
- SETD5: IAGP from ClinVar; IAGP from ClinVar PMID:24680889; IAGP from ClinVar PMID:25741868; 2 more
- PRF1: EXP from CTD PMID:18762240
- REEP3: EXP from CTD PMID:17290275
- ASIC2 (acid sensing ion channel subunit 2): EXP from CTD PMID:17376794
- GNA11: IAGP from ClinVar PMID:25741868
- PPP3CA: IAGP from ClinVar PMID:25741868
- KCNQ5: IAGP from ClinVar PMID:25741868
- NLGN4X: EXP from CTD PMID:12669065; IAGP from ClinVar; IAGP from ClinVar PMID:11368788; 6 more | susceptibility, IAGP from OMIM
- LOC130058781: IAGP from ClinVar PMID:21681106
- STX1B: IAGP from ClinVar PMID:25741868
- TRRAP: IAGP from ClinVar; IAGP from ClinVar PMID:25741868
- FAM246C: IAGP from ClinVar PMID:21681106
- FTSJ1: IAGP from ClinVar PMID:25741868
- TMPRSS3: IAGP from ClinVar PMID:11907649
- TNRC6B: IAGP from ClinVar PMID:25741868
- TANK: IAGP from ClinVar PMID:18414213
- ADNP: EXP from CTD PMID:24531329; IAGP from ClinVar; IAGP from ClinVar PMID:24531329; 2 more
- MT-TY: IAGP from ClinVar PMID:11071502
- EIF4G1: EXP from CTD PMID:20957522
- PLA2G4A (phospholipase A2 group IVA): EXP from CTD PMID:15301788
- MID1: IAGP from ClinVar; IAGP from ClinVar PMID:28492532
- ROCK1: IAGP from ClinVar PMID:25741868
- SLC29A3: IAGP from ClinVar PMID:17461801
- TAF1C (TATA-box binding protein associated factor, RNA polymerase I subunit C): EXP from CTD PMID:20663923; IAGP from ClinVar
- AP2S1: IAGP from ClinVar PMID:25741868
- SCN1A-AS1: IAGP from ClinVar PMID:12610651
- CDH23: IAGP from ClinVar PMID:18429043; IAGP from ClinVar PMID:28492532
- LOC129391294: IAGP from ClinVar PMID:21681106
- GPC4: IAGP from ClinVar; IAGP from ClinVar PMID:25741868
- LOC126653375: IAGP from ClinVar PMID:21681106
- RTN4IP1: IAGP from ClinVar PMID:28492532
- RAB5C: IAGP from ClinVar PMID:25741868
- VIP: EXP from CTD PMID:17521630
- MEF2C: EXP from CTD PMID:19131610
- DRD3: EXP from CTD PMID:19058789
- SDHA (succinate dehydrogenase complex flavoprotein subunit A): IAGP from ClinVar PMID:20484225
- GABBR1: EXP from CTD PMID:16770606
- KDM3B: IAGP from ClinVar PMID:25741868
- LRBA (LPS responsive beige-like anchor protein): IAGP from ClinVar; IAGP from ClinVar PMID:25741868
- KMT2B: IAGP from ClinVar; IAGP from ClinVar PMID:25741868; IAGP from ClinVar PMID:28492532
- GNB1: IAGP from ClinVar PMID:25741868
- RANBP2: IAGP from ClinVar PMID:28492532
- POU6F2: EXP from CTD PMID:20663923
- BTD: EXP from CTD PMID:13680408
- KAT6A (lysine acetyltransferase 6A): IAGP from ClinVar; IAGP from ClinVar PMID:17374998
- SEZ6L2: EXP from CTD PMID:19242545
- MED13: IAGP from ClinVar; IAGP from ClinVar PMID:25741868
- KDM1A: IAGP from ClinVar; IAGP from ClinVar PMID:25741868
- SLC16A2: IAGP from ClinVar PMID:25741868
- CALCA: EXP from CTD PMID:11357950
- CP: EXP from CTD PMID:15363659
- ADGRB1: IAGP from ClinVar PMID:25741868
- MIR374B: IAGP from ClinVar PMID:21681106
- OGT: IAGP from ClinVar PMID:12724313; IAGP from ClinVar PMID:25741868
- MAGEL2: EXP from CTD PMID:24076603; IAGP from ClinVar PMID:25473036; IAGP from ClinVar PMID:25741868; 1 more
- HOXA1: EXP from CTD PMID:11091361 | susceptibility, IAGP PMID:14960295
- EFHC2: IAGP from ClinVar PMID:17221867
- SLC19A3: IAGP from ClinVar PMID:23423671
- KCNH1: IAGP from ClinVar PMID:25741868
- NEXMIF: IAGP from ClinVar; IAGP from ClinVar PMID:25741868; IAGP from ClinVar PMID:28492532
- HESX1 (HESX homeobox 1): IAGP from ClinVar PMID:25741868
- LIAS: IAGP from ClinVar PMID:25741868
- INPP1: EXP from CTD PMID:14627686
- DMD: IAGP from ClinVar PMID:1047858; IAGP from ClinVar PMID:21681106
- CLN3: IAGP from ClinVar PMID:28492532
- CHD5: IAGP from ClinVar; IAGP from ClinVar PMID:25741868
- OPA1: IAGP from ClinVar PMID:11017079; IAGP from ClinVar PMID:20157015
- GNB2: IAGP from ClinVar PMID:25741868
- PCCB: IAGP from ClinVar PMID:28492532
- BRSK2: IAGP from ClinVar; IAGP from ClinVar PMID:25741868; IAGP from ClinVar PMID:30879638
- AGAP1: EXP from CTD PMID:15892143; IAGP from ClinVar PMID:21681106
- SLC6A8: EXP from CTD PMID:18461508; IAGP from ClinVar PMID:15154114; IAGP from ClinVar PMID:19188083; 1 more
- KDM6A (lysine demethylase 6A): IAGP from ClinVar; IAGP from ClinVar PMID:25741868
- POLE: IAGP from ClinVar; IAGP from ClinVar PMID:28492532
- TOX2: IAGP from ClinVar PMID:25741868
- CLTC: IAGP from ClinVar; IAGP from ClinVar PMID:25741868
- UBE2A: IAGP from ClinVar PMID:20412111; IAGP from ClinVar PMID:25741868
- DNMT3A: IAGP from ClinVar; IAGP from ClinVar PMID:23849776; IAGP from ClinVar PMID:24614070; 2 more
- PRR12: IAGP from ClinVar; IAGP from ClinVar PMID:25741868

Disease: autistic disorder
An autism spectrum disorder that is characterized by symptoms across all three symptom domains (communication, social, restricted repetitive interests and behaviors), delayed language development, and symptom onset prior to age 3 years.
Identifier: DOID:12849
Synonyms: autism; AUTISM WITH OR WITHOUT SEIZURES; autistic behavior; AUTISTIC DISORDER OF CHILDHOOD ONSET; autistic disorders; childhood autism
Parent terms: is a autism spectrum disorder
Child terms with annotated genes: adenylosuccinase lyase deficiency (1); Timothy syndrome (1); macrocephaly-autism syndrome (2); chromosome 16p11.2 deletion syndrome, 593-kb (1); branched-chain keto acid dehydrogenase kinase deficiency (1); intellectual disability-severe speech delay-mild dysmorphism syndrome (1); Intellectual Developmental Disorder with Autism and Macrocephaly (2); Neurodevelopmental Disorder with or without Autistic Features and/or Structural Brain Abnormalities (1); Intellectual Developmental Disorder with Autism and Dysmorphic Facies (1); Intellectual Developmental Disorder with Autism and Speech Delay (1); NEURODEVELOPMENTAL DISORDER WITH HYPOTONIA AND AUTISTIC FEATURES WITH OR WITHOUT HYPERKINETIC MOVEMENTS (1); NEURODEVELOPMENTAL DISORDER WITH LANGUAGE IMPAIRMENT, AUTISM, AND ATTENTION DEFICIT-HYPERACTIVITY DISORDER (1); Intellectual Developmental Disorder with Speech Delay, Autism, and Dysmorphic Facies (1)
